Organism: Homo sapiens
Source: Harmonizome dataset ENCODE Transcription Factor Binding Site Profiles
Set type: transcription factor binding site profile
Association: gene-transcription factor binding site profile associations by binding of transcription factor near transcription start site of gene in cell line
Measurement: transcription factor DNA-binding by ChIP-seq

Genes (2162):
A2ML1 A4GALT AAA1 AAAS AACS AADAC AADAT AAK1 AAMDC AAMP AANAT AARD AARS1 AARS2 AARSD1 AASDHPPT AASS AATF ABCA1 ABCA15P ABCA17P ABCA2 ABCA3 ABCA7 ABCB10
ABCB6 ABCB7 ABCB8 ABCB9 ABCC1 ABCC10 ABCC3 ABCC4 ABCC5 ABCD1 ABCD2 ABCD3 ABCD4 ABCE1 ABCF2 ABCG2 ABHD1 ABHD11 ABHD12 ABHD13 ABHD14A ABHD14A-ACY1 ABHD14B ABHD15 ABHD17B
ABHD17C ABHD18 ABHD3 ABHD4 ABHD5 ABHD6 ABHD8 ABI1 ABL1 ABLIM3 ABO ABR ABRACL ABT1 ABTB2 ABTB3 ACAA1 ACACA ACAD10 ACAD11 ACAD8 ACAD9 ACADM ACADVL ACAN
ACAP2 ACAP3 ACAT1 ACBD3 ACBD4 ACBD5 ACBD6 ACBD7 ACCS ACE ACER2 ACER3 ACHE ACIN1 ACKR3 ACLY ACO1 ACO2 ACOT1 ACOT11 ACOT13 ACOT2 ACOT4 ACOT7 ACOX1
ACOX3 ACP1 ACP2 ACP3 ACP6 ACRV1 ACSBG2 ACSF2 ACSL1 ACSL3 ACSM1 ACSS1 ACSS2 ACTA2 ACTB ACTC1 ACTG1 ACTL10 ACTL6A ACTL8 ACTN1 ACTR10 ACTR1A ACTR1B ACTR2
ACTR3 ACTR3B ACTR3C ACTR6 ACTR8 ACTRT3 ACVR1 ACVR1C ACVR2A ACVR2B ACY1 ACYP1 ACYP2 ADA ADAM12 ADAM15 ADAM17 ADAM19 ADAM23 ADAM28 ADAM32 ADAM9 ADAMTS1 ADAMTS12 ADAMTS14
ADAMTS15 ADAMTS16 ADAMTS17 ADAMTS19 ADAMTS3 ADAMTS4 ADAMTS5 ADAMTS6 ADAMTS7 ADAMTS8 ADAMTS9 ADAMTS9-AS2 ADAMTSL2 ADAMTSL4 ADAMTSL5 ADAP1 ADAR ADCK1 ADCK2 ADCK5 ADCY1 ADCY4 ADCY5 ADCY6 ADCY8
ADCYAP1 ADD2 ADGRA3 ADGRB2 ADGRE2 ADGRF1 ADGRF3 ADGRG1 ADGRG3 ADGRG6 ADGRL2 ADIPOR1 ADIPOR2 ADIRF ADISSP ADK ADM ADM5 ADNP ADO ADORA1 ADORA2B ADPGK ADPRH ADPRM
ADPRS ADRA1A ADRA1B ADRA1D ADRA2A ADRA2B ADRA2C ADRB2 ADRB3 ADRM1 ADSL ADSS1 ADSS2 AFAP1L2 AFF1 AFG3L1P AFG3L2 AFMID AFP AFTPH AGA AGAP1 AGAP11 AGAP2 AGAP3
AGBL1 AGBL2 AGBL3 AGBL5 AGFG1 AGGF1 AGMAT AGO1 AGO2 AGPAT2 AGPAT5 AGPS AGRN AGT AGTPBP1 AGTRAP AHCTF1 AHCY AHCYL1 AHDC1 AHI1 AHNAK AHSA1 AHSA2P AHSG
AIDA AIF1L AIFM2 AIG1 AIMP2 AIP AIPL1 AIRIM AJAP1 AJM1 AJUBA AK3 AK4 AK5 AK7 AK9 AKAP1 AKAP12 AKAP5 AKAP8 AKAP8L AKIP1 AKIRIN1 AKIRIN2 AKR1A1
AKR1B1 AKR1B15 AKR1C2 AKR7A2 AKR7A2P1 AKT1 AKT2 AKTIP ALAD ALAS1 ALCAM ALDH16A1 ALDH1A2 ALDH1B1 ALDH1L2 ALDH3A2 ALDH3B1 ALDH4A1 ALDH5A1 ALDH6A1 ALDH7A1 ALDH9A1 ALDOC ALG10 ALG10B
ALG11 ALG12 ALG13 ALG1L1P ALG2 ALG3 ALG5 ALG6 ALG8 ALG9 ALK ALKBH1 ALKBH2 ALKBH3 ALKBH4 ALKBH5 ALKBH6 ALKBH8 ALMS1 ALOX12 ALOX12P2 ALOX15B ALOXE3 ALPL ALS2
ALS2CL ALX4 AMACR AMD1 AMDHD1 AMER1 AMER3 AMFR AMIGO2 AMIGO3 AMMECR1L AMN1 AMOTL1 AMOTL2 AMPD3 AMZ1 AMZ2P1 ANAPC1 ANAPC10 ANAPC13 ANAPC15 ANAPC16 ANAPC2 ANAPC4 ANAPC5
ANAPC7 ANG ANGEL1 ANGPT1 ANGPTL4 ANGPTL5 ANK2 ANK3 ANKAR ANKEF1 ANKFY1 ANKH ANKHD1 ANKHD1-EIF4EBP3 ANKIB1 ANKK1 ANKLE1 ANKLE2 ANKMY1 ANKMY2 ANKRD10 ANKRD11 ANKRD13B ANKRD13C ANKRD13D
ANKRD16 ANKRD17 ANKRD18A ANKRD18DP ANKRD19P ANKRD2 ANKRD20A1 ANKRD20A11P ANKRD20A2P ANKRD20A3P ANKRD20A4P ANKRD20A5P ANKRD20A8P ANKRD26 ANKRD28 ANKRD30BL ANKRD31 ANKRD34A ANKRD35 ANKRD36 ANKRD36B ANKRD36BP2 ANKRD37 ANKRD39 ANKRD40
ANKRD42 ANKRD44 ANKRD46 ANKRD49 ANKRD50 ANKRD52 ANKRD53 ANKRD6 ANKRD63 ANKRD65 ANKRD9 ANKS1A ANKS6 ANLN ANO1 ANO3 ANO5 ANO6 ANO8 ANO9 ANP32B ANP32E ANTXR1 ANTXR2 ANTXRL
ANXA2 ANXA2P2 ANXA2R ANXA3 ANXA4 ANXA5 ANXA7 AOC2 AOX1 AP1AR AP1B1 AP1B1P1 AP1G1 AP1G2 AP1S2 AP1S3 AP2A1 AP2A2 AP2M1 AP3B1 AP3M1 AP3M2 AP3S1 AP3S2 AP4B1
AP4E1 AP4S1 AP5M1 AP5S1 APAF1 APBA1 APBA3 APBB1 APBB2 APC APCDD1 APEH APH1B API5 APIP APLF APLN APLP2 APMAP APOA1 APOA5 APOB APOBEC1 APOBEC3B APOBEC3C
APOBEC3H APOC1 APOC3 APOE APOL2 APOLD1 APOM APOO APP APPL1 APPL2 APRT AQP11 AQP3 AQP6 AQP7 AQR ARAF ARAP1 ARAP2 ARC ARCN1 ARF1 ARF3 ARF4
ARF5 ARF6 ARFGAP1 ARFGAP2 ARFGEF1 ARFGEF2 ARFIP1 ARFRP1 ARG2 ARHGAP11A ARHGAP11B ARHGAP12 ARHGAP19 ARHGAP19-SLIT1 ARHGAP20 ARHGAP21 ARHGAP22 ARHGAP23 ARHGAP24 ARHGAP26 ARHGAP27 ARHGAP29 ARHGAP4 ARHGAP40 ARHGAP42
ARHGAP5 ARHGAP5-AS1 ARHGDIA ARHGEF1 ARHGEF10L ARHGEF12 ARHGEF16 ARHGEF17 ARHGEF18 ARHGEF2 ARHGEF26 ARHGEF26-AS1 ARHGEF28 ARHGEF3 ARHGEF37 ARHGEF39 ARHGEF40 ARID1A ARID1B ARID2 ARID4A ARID4B ARID5A ARID5B ARIH1
ARIH2 ARIH2OS ARK2N ARL1 ARL10 ARL14EP ARL15 ARL16 ARL2 ARL2-SNX15 ARL2BP ARL3 ARL4A ARL4C ARL5C ARL6 ARL6IP1 ARL6IP4 ARL6IP6 ARL8B ARMC10 ARMC12 ARMC2 ARMC5 ARMC6
ARMC7 ARMCX4 ARMCX5 ARMCX5-GPRASP2 ARMCX6 ARMH1 ARMH3 ARMH4 ARNT ARPC1A ARPC3 ARPC4 ARPC4-TTLL3 ARPC5 ARPC5L ARPIN ARPIN-AP3S2 ARPP19 ARRB1 ARRB2 ARRDC1 ARRDC1-AS1 ARRDC3 ARSA ARSB
ARSI ARSJ ARSK ART4 ARTN ARV1 ARVCF ASAH1 ASAH2B ASAP1-IT1 ASAP2 ASAP3 ASB13 ASB3 ASB6 ASB7 ASB8 ASB9P1 ASCC1 ASCC2 ASCL2 ASF1A ASF1B ASGR1 ASH1L
ASIC1 ASL ASNS ASNSD1 ASPHD1 ASPHD2 ASS1 ASTE1 ASTL ASTN2 ASXL2 ATAD1 ATAD2 ATAD2B ATAD3A ATCAY ATE1 ATF1 ATF2 ATF4 ATF5 ATF6 ATF7 ATF7IP ATG101
ATG12 ATG13 ATG16L1 ATG16L2 ATG2A ATG3 ATG4A ATG4B ATG4C ATG5 ATG7 ATIC ATL1 ATL2 ATL3 ATM ATMIN ATN1 ATOH7 ATOX1 ATP10D ATP11B ATP12A ATP13A1 ATP13A2
ATP1A1 ATP1B1 ATP1B3 ATP2A1 ATP2A2 ATP2B2 ATP2B4 ATP2C2 ATP5F1A ATP5F1D ATP5F1E ATP5IF1 ATP5MC1 ATP5MC2 ATP5MC3 ATP5ME ATP5MG ATP5MJ ATP5PB ATP5PD ATP5PF ATP5PO ATP6AP1 ATP6AP2 ATP6V0A1
ATP6V0A4 ATP6V0B ATP6V0C ATP6V0CP3 ATP6V0D1 ATP6V0E1 ATP6V0E2 ATP6V1A ATP6V1C1 ATP6V1D ATP6V1F ATP6V1G1 ATP6V1G2 ATP7A ATP7B ATP8A1 ATP8A2 ATP8B2 ATP8B3 ATP9A ATP9B ATPAF2 ATR ATRAID ATRIP
ATRN ATRNL1 ATXN1 ATXN1L ATXN2 ATXN2L ATXN3 ATXN7 ATXN7L1 ATXN7L3 ATXN7L3B AUH AUNIP AURKA AURKAIP1 AVIL AVPI1 AVPR1A AVPR1B AXDND1 AXIN1 AXIN2 AZGP1P1 AZI2 AZIN1
B2M B3GALNT1 B3GALNT2 B3GALT4 B3GALT6 B3GAT2 B3GAT3 B3GLCT B3GNT2 B3GNT5 B3GNT7 B3GNT8 B3GNT9 B4GALNT1 B4GALNT4 B4GALT1 B4GALT3 B4GALT4 B4GALT5 B4GALT6 B4GALT7 B9D1 BACC1 BACE1 BACE2
BACH2 BAD BAG1 BAG2 BAG3 BAG5 BAHD1 BAIAP2 BAIAP2L1 BAK1 BAMBI BANF1 BANF2 BANK1 BANP BAP1 BARX2 BASP1 BATF2 BATF3 BAX BAZ1A BAZ1B BAZ2A BAZ2B
BBC3 BBIP1 BBOX1 BBS1 BBS10 BBS12 BBS2 BBS4 BBS5 BBS9 BCAM BCAP29 BCAP31 BCAR3 BCAS4 BCAT1 BCAT2 BCCIP BCKDHB BCL11A BCL11B BCL2 BCL2L1 BCL2L10 BCL2L11
BCL2L12 BCL2L13 BCL2L14 BCL3 BCL6 BCL6B BCL7C BCLAF1 BCO2 BCR BCRP2 BCS1L BDH2 BDKRB1 BDKRB2 BDNF BDNF-AS BDP1 BECN1 BEND3 BEND6 BEST4 BET1L BEX5 BFAR
BGN BHLHE40 BHLHE41 BHMT BICC1 BICD1 BICD2 BICDL1 BICDL2 BICDL3P BIK BIRC2 BIRC3 BIRC6 BIRC7 BIVM BKGD BLCAP BLID BLM BLOC1S1 BLOC1S1-RDH5 BLOC1S2 BLOC1S3 BLOC1S4
BLOC1S5 BLOC1S5-TXNDC5 BLOC1S6 BLVRB BMAL1 BMERB1 BMF BMI1 BMP1 BMP2 BMP2K BMP4 BMPER BMPR1A BMPR1B BMPR2 BNIP1 BNIP2 BNIP3 BNIP3L BOC BOD1 BOD1L1 BOLA3 BOLA3-DT
BOLL BORCS6 BPGM BPI BPIFA2 BPNT1 BPTF BRAF BRAP BRAT1 BRCA1 BRCA2 BRD3 BRD4 BRD7 BRD8 BRF1 BRF2 BRI3 BRI3BP BRINP2 BRIX1 BRK1 BRME1 BRMS1
BRMS1L BROX BRPF1 BRPF3 BRS3 BRSK2 BRWD1 BRWD1-AS1 BRWD3 BSCL2 BSG BTAF1 BTBD1 BTBD10 BTBD17 BTBD18 BTBD2 BTBD6 BTBD7 BTBD8 BTC BTD BTF3 BTF3L4 BTG1
BTG2 BTG3 BTG4 BTN2A1 BTN2A2 BTN2A3P BTRC BUB1 BUB3 BUD13 BUD31 BYSL BZW1 BZW2 C10orf120 C10orf67 C10orf88 C10orf90 C10orf95 C11orf16 C11orf24 C11ORF48 C11orf52 C11orf58 C11orf68
C11orf71 C11orf86 C11orf87 C12orf42 C12orf56 C12orf57 C12orf71 C12orf75 C14orf119 C14orf132 C15orf40 C15orf61 C16orf46 C16orf86 C16orf95 C17orf100 C17orf107 C17orf58 C17orf75 C18ORF21 C18orf32 C18orf54 C19orf12 C19orf25 C19orf44
C19orf73 C1GALT1 C1GALT1C1 C1orf115 C1orf116 C1orf122 C1orf141 C1orf174 C1orf198 C1orf21 C1orf210 C1orf216 C1orf220 C1orf35 C1orf50 C1orf52 C1orf53 C1orf56 C1orf74 C1QB C1QBP C1QC C1QL1 C1QL2 C1QL3
C1QL4 C1QTNF1 C1R C1RL C1RL-AS1 C1S C20orf141 C20orf144 C20orf203 C20orf96 C21orf58 C22orf23 C22orf46P C2CD3 C2CD4A C2CD4B C2CD4D C2CD5 C2orf15 C2orf42 C2orf68 C2orf69 C2orf76 C2orf81 C3orf18
C3orf36 C3orf49 C3orf52 C3orf80 C4orf36 C4orf46 C5orf15 C5orf22 C5orf34 C5orf63 C6orf120 C6orf132 C6orf141 C6orf52 C6orf62 C6orf89 C7orf25 C7orf57 C8G C8orf33 C8orf34 C8orf48 C8orf58 C8orf76 C9orf163
C9orf40 C9orf43 C9orf50 C9orf72 C9orf78 C9orf85 CA1 CA10 CA11 CA12 CA13 CA14 CA2 CA5B CAAP1 CAB39 CAB39L CABCOCO1 CABLES2 CABP1 CACFD1 CACHD1 CACNA1C CACNA1H CACNA1S
CACNA2D1 CACNA2D3 CACNB3 CACNG2 CACTIN CACYBP CAD CADM1 CADM2 CADPS CADPS2 CAGE1 CALB1 CALB2 CALCB CALCOCO1 CALCOCO2 CALCRL CALM1 CALM2 CALM3 CALR CALR3 CALU CAMK1D
CAMK2B CAMK2D CAMK2G CAMK2N1 CAMK4 CAMKK1 CAMKK2 CAMKMT CAMLG CAMSAP3 CAMTA1 CAMTA2 CAND1 CAP1 CAP2 CAPG CAPN1 CAPN10 CAPN11 CAPN13 CAPN15 CAPN5 CAPN6 CAPN7 CAPNS1
CAPNS2 CAPRIN1 CAPRIN2 CAPSL CAPZA2 CAPZB CARD10 CARD8 CARD9 CARHSP1 CARINH CARM1 CARNMT1 CARS1 CARS2 CASC2 CASD1 CASK CASKIN1 CASKIN2 CASP10 CASP2 CASP3 CASP4 CASP6
CASP7 CASP8 CASP9 CAST CATIP CATSPER2P1 CATSPER4 CATSPERD CATSPERE CATSPERG CATSPERT CAV1 CAV2 CBFA2T2 CBFB CBL CBLC CBLL1 CBLN1 CBLN2 CBLN3 CBR1 CBR4 CBS CBX2
CBX3 CBX3P2 CBX4 CBX6 CBX7 CBX8 CBY1 CBY3 CC2D1A CC2D1B CC2D2B CCAR2 CCBE1 CCDC102A CCDC107 CCDC110 CCDC112 CCDC117 CCDC12 CCDC124 CCDC127 CCDC134 CCDC137 CCDC14 CCDC142
CCDC144A CCDC144BP CCDC144CP CCDC144NL CCDC148 CCDC149 CCDC150 CCDC157 CCDC159 CCDC163 CCDC171 CCDC174 CCDC175 CCDC178 CCDC18 CCDC180 CCDC184 CCDC185 CCDC186 CCDC24 CCDC25 CCDC30 CCDC38 CCDC39 CCDC40
CCDC42 CCDC43 CCDC47 CCDC50 CCDC51 CCDC57 CCDC59 CCDC6 CCDC63 CCDC66 CCDC69 CCDC7 CCDC71L CCDC73 CCDC8 CCDC80 CCDC82 CCDC83 CCDC85A CCDC85B CCDC85C CCDC87 CCDC88A CCDC88C CCDC90B
CCDC92 CCDC93 CCDC97 CCDC9B CCER1 CCKBR CCL1 CCL27 CCL8 CCN2 CCNA2 CCNB1 CCNB2 CCND1 CCND3 CCNDBP1 CCNE2 CCNF CCNG2 CCNI2 CCNJ CCNJL CCNK CCNL1 CCNL2
CCNO CCNP CCNT1 CCNT2 CCNYL1 CCP110 CCPG1 CCR1 CCR10 CCR5 CCS CCSER1 CCSER2 CCT2 CCT3 CCT6A CCT6A2P CCT6A3P CCT6B CCT7 CCT8 CCZ1 CCZ1B CD14 CD160
CD164 CD1B CD200 CD209 CD22 CD24 CD274 CD276 CD2AP CD2BP2 CD300LB CD300LG CD320 CD38 CD40 CD44 CD55 CD58 CD59 CD6 CD63 CD72 CD80 CD82 CD83
CD8A CD9 CDADC1 CDAN1 CDC123 CDC14A CDC14B CDC16 CDC20 CDC20B CDC23 CDC25B CDC26 CDC27 CDC34 CDC37 CDC37L1 CDC40 CDC42 CDC42BPA CDC42BPB CDC42BPG CDC42EP1 CDC42EP2 CDC42EP3
CDC42EP4 CDC42SE1 CDC42SE2 CDC45 CDC7 CDC73 CDCA3 CDCA4 CDCA7 CDCA7L CDCA8 CDCP1 CDH1 CDH11 CDH13 CDH15 CDH2 CDH22 CDH23 CDH24 CDH3 CDH4 CDHR1 CDHR2 CDIN1
CDIP1 CDIPT CDK10 CDK11A CDK11B CDK13 CDK14 CDK17 CDK18 CDK20 CDK2AP1 CDK2AP2 CDK3 CDK5 CDK5R1 CDK5R2 CDK5RAP1 CDK5RAP3 CDK6 CDK8 CDK9 CDKL2 CDKL4 CDKN1C CDKN2A
CDKN2A-AS1 CDKN2AIP CDKN2B CDKN2B-AS1 CDKN2C CDKN2D CDKN3 CDNF CDON CDPF1 CDR2L CDRT15P3 CDRT7 CDS1 CDS2 CDV3 CDX1 CDYL2 CEACAM1 CEACAM3 CEACAM5 CEACAM6 CEACAM8 CEBPA CEBPB
CEBPD CEBPE CEBPG CEBPZ CECR7 CEL CELF1 CELF3 CELF5 CELSR1 CELSR3 CEMIP CEMP1 CENATAC CENPA CENPB CENPBD1P CENPF CENPH CENPL CENPM CENPN CENPO CENPP CENPS
CENPS-CORT CENPV CEP104 CEP112 CEP120 CEP126 CEP135 CEP15 CEP152 CEP162 CEP170 CEP170B CEP19 CEP192 CEP350 CEP44 CEP57 CEP57L1 CEP63 CEP70 CEP76 CEP83 CEP85 CEP89 CEP95
CERCAM CERK CERKL CERS1 CERS2 CERS5 CERS6 CES3 CES4A CETN3 CETN4P CFAP119 CFAP126 CFAP157 CFAP161 CFAP184 CFAP20 CFAP206 CFAP20DC CFAP210 CFAP276 CFAP298 CFAP299 CFAP36 CFAP410
CFAP418 CFAP43 CFAP45 CFAP52 CFAP58 CFAP61 CFAP68 CFAP69 CFAP73 CFAP77 CFAP90 CFAP95 CFAP97 CFAP97D1 CFD CFDP1 CFI CFL1 CFL1P1 CFLAR CFLAR-AS1 CFP CFTR CGB1 CGB2
CGB7 CGB8 CGN CGNL1 CGRRF1 CHAC1 CHAC2 CHAF1A CHCHD10 CHCHD2 CHCHD4 CHCHD5 CHCHD6 CHCT1 CHD1 CHD1L CHD2 CHD3 CHD4 CHD5 CHD7 CHD9 CHDH CHEK1 CHEK2
CHGB CHKA CHKB CHKB-CPT1B CHLSN CHMP1A CHMP1B CHMP2A CHMP4A CHMP4C CHMP5 CHMP6 CHN1 CHN2 CHP1 CHP2 CHPF CHPT1 CHRAC1 CHRM1 CHRM4 CHRNA3 CHRNA5 CHRNA7 CHRNB1
CHRND CHRNE CHST11 CHST12 CHST13 CHST15 CHST2 CHST3 CHST7 CHSY1 CHSY3 CHTF18 CHUK CIAO1 CIART CIB1 CIB2 CIDEA CIDEB CIDECP1 CIITA CILP CILP2 CIMAP2 CIMIP2C
CIMIP5 CIRBP CIRBP-AS1 CIROZ CISD2 CISD3 CISH CITED1 CITED2 CITED4 CIZ1 CKAP2 CKAP2L CKAP4 CKAP5 CKB CKLF CKLF-CMTM1 CKS1B CLASP1 CLASP2 CLBA1 CLCF1 CLCN2 CLCN3
CLCN7 CLDN1 CLDN11 CLDN12 CLDN2 CLDN23 CLDN25 CLDN6 CLDN7 CLDN9 CLEC11A CLEC12B CLEC16A CLEC5A CLGN CLHC1 CLIC4 CLIC6 CLINT1 CLIP1 CLIP3 CLIP4 CLK2 CLMB CLMN
CLMP CLN3 CLN5 CLN6 CLNS1A CLOCK CLPB CLPP CLPSL2 CLPTM1 CLSPN CLSTN1 CLSTN2 CLTA CLTB CLTC CLTCL1 CLU CLUHP3 CLUL1 CLYBL CMAHP CMBL CMC2 CMIP
CMKLR1 CMPK1 CMPK2 CMSS1 CMTM2 CMTM3 CMTM4 CMTM7 CMTM8 CMTR2 CNDP2 CNEP1R1 CNIH1 CNIH4 CNKSR1 CNKSR3 CNN3 CNNM2 CNNM3 CNNM4 CNOT10 CNOT11 CNOT2 CNOT3 CNOT4
CNOT6 CNOT6L CNOT7 CNOT8 CNP CNPPD1 CNPY1 CNPY2 CNPY3 CNPY4 CNR1 CNST CNTD1 CNTFR CNTN4 CNTN5 CNTNAP1 CNTNAP3B CNTNAP4 CNTNAP5 CNTROB COA1 COA3 COA5 COA7
COA8 COBL COBLL1 COCH COG1 COG2 COG3 COG5 COG6 COG8 COIL COL11A1 COL12A1 COL13A1 COL14A1 COL16A1 COL18A1 COL19A1 COL1A1 COL1A2 COL20A1 COL21A1 COL22A1 COL23A1 COL26A1
COL27A1 COL4A1 COL4A2 COL5A1 COL5A2 COL6A1 COL6A2 COL6A4P1 COL7A1 COL8A1 COL8A2 COL9A2 COLCA1 COLGALT1 COMMD2 COMMD3 COMMD3-BMI1 COMMD4 COMMD5 COMMD6 COMMD7 COMMD8 COMT COMTD1 COPA
COPE COPG2 COPRS COPS2 COPS3 COPS4 COPS5 COPS7A COPS7B COPS8 COPZ1 COPZ2 COQ10A COQ10B COQ2 COQ5 COQ6 COQ7 COQ8B CORIN CORO1C CORO2A CORO2B CORO7 CORO7-PAM16
COTL1 COX11 COX14 COX15 COX16 COX18 COX20 COX4I1 COX5A COX6A1 COX6C COX7A2L COX7B COX8A COXFA4L3 CPAP CPD CPE CPEB1 CPEB2 CPEB3 CPEB4 CPED1 CPLANE1 CPLX1
CPLX2 CPN2 CPNE1 CPNE2 CPNE3 CPNE4 CPNE5 CPNE7 CPNE8 CPQ CPS1-IT1 CPSF1 CPSF2 CPSF3 CPSF7 CPT1A CPT1C CPT2 CPTP CPVL CPZ CR2 CRABP2 CRACR2A CRADD
CRB2 CRBN CRCP CRCT1 CREB1 CREB3 CREB3L1 CREB3L2 CREB3L4 CREB5 CREBBP CREBRF CREBZF CREG1 CREG2 CRELD1 CRELD2 CREM CRH CRIM1 CRIP3 CRIPT CRISPLD1 CRK CRKL
CRLF3 CRLS1 CRNDE CROCC CROT CRTAP CRTC2 CRTC3 CRY1 CRY2 CRYBA1 CRYBA2 CRYBB2P1 CRYBG1 CRYL1 CRYM CRYZ CS CSAD CSDE1 CSE1L CSF1R CSF3 CSGALNACT2 CSH2
CSHL1 CSK CSMD3 CSNK1A1 CSNK1G1 CSNK1G2 CSNK1G3 CSNK2A2 CSPP1 CSRNP1 CSRNP2 CSRNP3 CSRP1 CSRP2 CST3 CST9 CSTA CSTB CSTF1 CSTF2 CSTF3 CT45A1 CT45A6 CT62 CTBP1
CTBP1-DT CTBP2 CTBS CTC1 CTCF CTCFL CTDNEP1 CTDP1 CTDSP1 CTDSP2 CTDSPL CTDSPL2 CTH CTHRC1 CTIF CTNNA1 CTNNA2 CTNNA3 CTNNB1 CTNNBIP1 CTNNBL1 CTNND1 CTNS CTPS1 CTPS2
CTR9 CTRL CTSA CTSB CTSC CTSD CTSL CTSO CTSV CTSZ CTTNBP2 CTTNBP2NL CTU1 CTXN1 CUEDC2 CUL4A CUL5 CUL7 CUTA CUTC CUX1 CUX2 CWC27 CWF19L2 CWH43
CX3CL1 CXADR CXCL1 CXCL12 CXCL14 CXCL16 CXCL2 CXCL3 CXCL5 CXCR1 CXCR2 CXCR3 CXCR4 CXCR5 CYREN DEMA1 DEPP1 DGLUCY DIPK2A DMAC2 DMAC2L DNAAF9 DNAI7 DOCK8-AS1 DRC12
DRC2 EMSY EPCIP-AS1 EPOP FAAP100 FAAP24 FAM194C FAM241A FAM241B FIMP1 FIRRM FMC1 FSAF1 FYB2 GOLM2 GON7 GPAT3 GPAT4 GRK2 GRK3 HAPSTR1 HDHD5 HDHD5-AS1 HDIP1 HIKESHI
HOATZ HPF1 HROB IFT38 INAVA INTS11 INTS15 IRX2-DT KCNJ5-AS1 KICS2 KNL1 KYAT1 LIAT1 LINC01621 LINC02210 LINC02693 LINC02870 LINC02872 LINC02875 LINC02908 LINC03040 LTAP1 MACIR MAIP1 MAPDA
MCUB METTL26 MIA2 MICOS13 MIR1915HG MIR646HG MISO1 MIX23 MOSMO MRNIP MTNAP1 MTRES1 MTRFR MYG1 NAXD NAXE NCBP3 NDUFAF8 NICOL1 NKAPD1 NOCT ODAD1 ODAD3 ODAPH ODR4
PALM2AKAP2 PCOTH PEX39 PGCKA1 PIERCE1 POLR1G POPDC1 POPDC1-AS1 POU2AF3 PRMT2IP PRXL2C QNG1 QTGAL RAB5IF RBIS REX1BD RIOX1 RMC1 RNF32-DT RRM2 RTL10 RUSF1 S1PR3 SAMTOR SAXO5
SGF29 SLF1 SLIRP-OT1 SMIM29 SNHG28 SNHG32 SOFU1 SPACDR SPMIP4 SPOUT1 SPRING1 STMP1 STUM TEDC1 TEKTL1 TEX55 TLE5 TMEM121B TMEM250 TMEM266 TMEM267 TOP6BL TRAPPC14 TRIR TRMO
TSPOAP1 UQCC4 UQCC6 VMA22 VPS35L VPS50 VSIR XTBD1 YJU2 YWHAH-AS1 ZFTA ZNF22-AS1

Set: CTCF_mammary epithelial cell_hg19_2
